# Schwann cell differentiation

Organism: Danio rerio
Source: FishEnrichr library Phenotype GeneRIF
Set type: genes linked to the term through PubMed papers that mention both

Genes (10):
adgrg1 ascl1b chd7 gle1 gna12a gna13a prnpa rtn4b sox10 tp53
